Organism: Homo sapiens
Source: Enrichr library Rare Diseases AutoRIF ARCHS4 Predictions
Set type: genes associated with a disease
Resource: https://amp.pharm.mssm.edu/geneshot/

Genes (200):
ABCA2, ABHD8, ACAP3, ADAM11, ADGRB2, ADGRL1, AGAP2, AGAP3, ANKRD24, APBA2, APBB1, APLP1, ARHGAP33, ARHGAP39, ARHGEF25, ARHGEF4, ASPNAT, ATN1, ATP13A2, ATP1A3, ATXN7L3, B3GAT1, B4GALNT4, B4GALT2, BRSK1,
BRSK2, BSN, BTBD2, CA11, CABP1, CACNG7, CADM3, CADM4, CALM3, CAMK2A, CAMK2B, CASKIN1, CDK5R2, CEND1, CERS1, CIC, CLIP3, CLSTN3, CNTNAP1, CPLX1, CPLX2, CRTC1, CSNK1D, CSNK1E, CTIF,
CTXN1, DAB2IP, DIRAS1, DLG4, DMPK, DNAJB2, DNM1, DTX3, DYNLL2, EHMT2, EPB41L1, EPN1, FAIM2, FAM131B, FAM163B, FAM171A2, FBXL16, FBXL19, FBXO41, FZR1, GABBR1, GABRD, GALNT17, GDI1, GIT1,
GNAO1, GPRC5B, GRIK5, GRIN1, GSK3A, HCN2, HRH3, IGSF8, JMJD8, JPH3, KCNH3, KCNJ4, KCNJ9, KCNQ2, KCTD17, KIF1A, KIF3C, KIF5A, KLC2, KNDC1, LGI3, LINGO1, LLGL1, LMTK3, LRP3,
LRRC4B, LYNX1, MAP1A, MAP3K10, MAP3K12, MAPK11, MAPK8IP1, MAPK8IP2, MAPK8IP3, MAPRE3, MAST1, MBD3, MEGF8, METRN, MGAT5B, MLLT1, MTSS2, NCDN, NCS1, NDRG4, NISCH, NLGN2, NPTXR, NRGN, NRXN2,
NYAP1, OLFM2, PACSIN1, PAQR6, PDZD4, PHYHIP, PIANP, PIP5K1C, PKD1, PNMA8B, PPFIA3, PRKAR1B, PRR12, PRR36, PRRC2B, PRRT2, PSD, PTMS, PTOV1, PTPRS, RAB11FIP3, RAB3A, RAB6B, RCOR2, REEP2,
RIMS3, RIMS4, RNF187, RNF208, RP5-1187M17.10, RUNDC3A, SALL2, SBF1, SCAF1, SCAMP5, SEPTIN5, SEZ6L2, SGSM2, SH3GLB2, SIN3B, SLC17A7, SLC22A17, SLC25A22, SLC25A23, SLC8A2, SNCB, SNPH, SPTAN1, SPTBN4, SRCIN1,
SREBF2, SSBP3, STMN3, STRN4, STX1B, SULT4A1, SV2A, SYN1, SYNGAP1, SYNGR1, SYP, THRA, TMEM151B, TMEM59L, TNPO2, TPPP, TUBB4A, TYRO3, UNC13A, UNC5A, VAMP2, ZBTB12, ZC3H7B, ZNF219, ZNF358

Set: Thumb deformity
